# protein-containing complex

Organism: Xenopus tropicalis
Source: Gene Ontology annotations
Aspect: cellular component
Further genes annotated only to more specific terms: 3311
Evidence codes: IBA biological aspect of ancestor; IEA electronic annotation; ISS sequence or structural similarity

A stable assembly of two or more macromolecules, i.e. proteins, nucleic acids, carbohydrates or lipids, in which at least one component is a protein and the constituent parts function together.

Genes annotated directly (3):
- id2 (inhibitor of DNA binding 2): part of, ISS
- lmo2 (LIM domain only 2): part of, ISS
- crb2 (crumbs 2, cell polarity complex component): part of, IEA; IBA

Genes annotated directly: part of, IEA (55):
- erlin1 (ER lipid raft associated 1)
- apc (adenomatous polyposis coli)
- pdha1 (pyruvate dehydrogenase E1 alpha 1 subunit)
- lamb1 (laminin subunit beta 1)
- uvrag (UV radiation resistance associated)
- ccnc (cyclin C)
- bcl10 (BCL10, immune signaling adaptor)
- hdac1 (histone deacetylase 1)
- atg5 (autophagy related 5)
- kcnj11 (potassium inwardly rectifying channel subfamily J member 11)
- mga (MGA, MAX dimerization protein)
- polrmt (polymerase (RNA) mitochondrial (DNA directed))
- upf3b (UPF3B, regulator of nonsense mediated mRNA decay)
- ncor2 (nuclear receptor corepressor 2)
- sin3a (SIN3 transcription regulator family member A)
- ncor1 (nuclear receptor corepressor 1)
- ppie (peptidylprolyl isomerase E (cyclophilin E))
- ctnnbip1 (catenin beta interacting protein 1)
- abcc8 (ATP binding cassette subfamily C member 8)
- erlin2 (ER lipid raft associated 2)
- osbpl9 (oxysterol binding protein like 9)
- mier2 (mesoderm induction early response 1, family member 2)
- osbpl10 (oxysterol binding protein like 10)
- osbpl11 (oxysterol binding protein like 11)
- casp10 (caspase 10)
- casp8 (caspase 8)
- crb1 (crumbs 1, cell polarity complex component)
- dmd.3 (LOC105946662)
- strada (STE20-related kinase adaptor alpha)
- chrna3l (cholinergic receptor, nicotinic alpha 3 like)
- hnrnpab (heterogeneous nuclear ribonucleoprotein A/B)
- rfc3 (replication factor C subunit 3)
- atg12 (autophagy related 12)
- lamb2 (laminin subunit beta 2)
- upf3a (UPF3A, regulator of nonsense mediated mRNA decay)
- abcc9 (ATP binding cassette subfamily C member 9)
- ern1 (endoplasmic reticulum to nucleus signaling 1)
- ern2 (endoplasmic reticulum to nucleus signaling 2)
- sdf2l1 (stromal cell-derived factor 2-like 1)
- kcnj8 (potassium inwardly rectifying channel subfamily J member 8)
- kat5 (K(lysine) acetyltransferase 5)
- apc2 (adenomatosis polyposis coli 2)
- mier1 (mesoderm induction early response 1, transcriptional regulator)
- strn (striatin)
- ncstn (nicastrin)
- sdf2 (stromal cell derived factor 2)
- dyrk2 (dual specificity tyrosine phosphorylation regulated kinase 2)
- ttn (titin)
- cd44 (CD44 molecule (IN blood group))
- stau1 (staufen double-stranded RNA binding protein 1)
- atg14 (autophagy related 14)
- mier3 (mesoderm induction early response 1, family member 3)
- med20 (mediator complex subunit 20)
- hdac2 (histone deacetylase 2)
- uba3 (ubiquitin like modifier activating enzyme 3)

Genes annotated directly: part of, IBA (13):
- rad51ap2 (RAD51 associated protein 2)
- eef1akmt3 (EEF1A lysine methyltransferase 3)
- vcpkmt (valosin containing protein lysine methyltransferase)
- dll4 (delta-like 4)
- hsp90ab1 (heat shock protein 90kDa alpha family class B member 1)
- dll3 (delta like canonical Notch ligand 3)
- dlk1 (delta-like 1 homolog)
- mettl21a (methyltransferase 21A, HSPA lysine)
- eef2kmt (eukaryotic elongation factor 2 lysine methyltransferase)
- dll1 (delta-like 1)
- hsp90aa1 (heat shock protein 90kDa alpha family class A member 1)
- dner (delta/notch like EGF repeat containing)
- sned1 (sushi, nidogen and EGF-like domains 1)

Identifier: GO:0032991
Synonyms: macromolecular complex; macromolecule complex; protein containing complex
Parent terms: is a cellular_component
Child terms with annotated genes: HIR complex (1); condensin complex (7); origin recognition complex (7); gamma-tubulin complex (9); inner kinetochore (2); outer kinetochore (12); Prp19 complex (6); radial spoke (2); radial spoke head (2); stereocilia ankle link complex (4); MAML1-RBP-Jkappa- ICN1 complex (1); collagen trimer (15); DNA replication factor C complex (6); transcription regulator complex (242); hemoglobin complex (16); proteasome regulatory particle (18); eukaryotic translation initiation factor 2 complex (5); eukaryotic translation initiation factor 3 complex (13); eukaryotic translation elongation factor 1 complex (2); nascent polypeptide-associated complex (3); troponin complex (8); microtubule associated complex (101); Arp2/3 protein complex (10); spectrin (4); cohesin complex (11); F-actin capping protein complex (3); proteasome activator complex (3); proteasome regulatory particle, base subcomplex (9); proteasome regulatory particle, lid subcomplex (8); prefoldin complex (7); myosin complex (63); translation release factor complex (2); proteasome core complex, beta-subunit complex (3); immunoglobulin complex (6); proteasome accessory complex (21); junctional membrane complex (4); intraciliary transport particle (23); intraciliary transport particle A (7); intraciliary transport particle B (16); nucleocytoplasmic transport complex (5); septin complex (12); SCAR complex (10); Ndc80 complex (4); Rad17 RFC-like complex (1); Mis6-Sim4 complex (1); haptoglobin-hemoglobin complex (14); filamentous actin (6); mismatch repair complex (6); piccolo histone acetyltransferase complex (2); protein-DNA complex (150); protein-lipid complex (10); DNA recombinase mediator complex (6); CAF-1 complex (2); TSC1-TSC2 complex (4); BBSome (6); Seh1-associated complex (6); MKS complex (10); TCR signalosome (1); ESCRT complex (22); UFD1-NPL4 complex (1)
